# REACTOME_SLC_MEDIATED_TRANSPORT_OF_AMINO_ACIDS

Organism: Mus musculus
Source: MSigDB 2026.2.Mm, Reactome pathways

SLC-mediated transport of amino acids

Members (36):
Slc16a10 Slc1a1 Slc1a2 Slc1a3 Slc1a4 Slc1a5 Slc1a6 Slc1a7 Slc25a29 Slc36a1 Slc36a2 Slc36a4 Slc38a1 Slc38a2 Slc38a3 Slc38a4 Slc38a5 Slc3a1 Slc3a2 Slc43a1 Slc43a2 Slc6a12 Slc6a14 Slc6a15 Slc6a19
Slc6a20a Slc6a6 Slc7a1 Slc7a10 Slc7a11 Slc7a3 Slc7a5 Slc7a6 Slc7a7 Slc7a8 Slc7a9

Exact source: R-MMU-9958863
